Disease: spondylosis
Species: Homo sapiens
Database: Rat Genome Database disease ontology annotations
Description: A bone structure disease that involves degeneration between vertebra located in vertebral column.
Identifier: DOID:2247
Synonyms: Spondylosis Deformans; spondylosis with myelopathy
Parent terms: is a spinal disease; is a bone structure disease
Child terms with annotated genes: spondylolysis (4)
Evidence codes: IAGP association of genotype and phenotype

Genes annotated directly (2):
- CAPN1 (calpain 1): IAGP from ClinVar PMID:17576681; IAGP from ClinVar PMID:25741868
- KL (klotho): susceptibility, IAGP PMID:12110410

Further genes annotated to more specific terms (4):
PIEZO2, SPOP, SLC26A2, SETBP1
